Organism: Homo sapiens
Source: Orphanet rare diseases and associated genes

Associated genes (1):
- CERS1 (ceramide synthase 1): disease-causing germline mutation(s), PMID:24782409

Disease: Progressive myoclonic epilepsy type 8
A rare, genetic, neurological disorder characterized by childhood to adolescent-onset of action myoclonus, generalized tonic-clonic seizures, and slowly progressive, moderate to severe cognitive impairment that may lead to dementia. EEG reveals progressive slowing of background activity and epileptic abnormalities and brain MRI shows cerebellar and brainstem atrophy.
Identifier: ORPHA:424027
Parent terms: is a Disorder of phospholipids, sphingolipids and fatty acids biosynthesis with central nervous system predominant involvement; is a Neurometabolic disease; is a Progressive myoclonic epilepsy
